Compound: DEXEFAROXAN
Species: Homo sapiens
Database: Probes & Drugs

Targets (10):
- ADORA2A (adenosine A2a receptor): agonist
- CHRM1 (cholinergic receptor muscarinic 1): biochemical pActivity 4.8
- CYP1A2 (cytochrome P450 family 1 subfamily A member 2): biochemical pActivity 4.4
- CYP2C19 (cytochrome P450 family 2 subfamily C member 19): biochemical pActivity 4.8
- CYP2D6 (cytochrome P450 family 2 subfamily D member 6 (gene/pseudogene)): biochemical pActivity 4.75
- LEF: biochemical pActivity 4.5
- NFKB1 (nuclear factor kappa B subunit 1): biochemical pActivity 4.7
- PKM (pyruvate kinase M1/2): biochemical pActivity 7.7
- THPO (thrombopoietin): biochemical pActivity 5.0
- TSHR (thyroid stimulating hormone receptor): biochemical pActivity 5.2
